# Chromosome 8, Trisomy

Organism: Homo sapiens
Source: Rat Genome Database disease ontology annotations
Evidence codes: IAGP association of genotype and phenotype

Genes annotated directly (2):
- NQO1 (NAD(P)H quinone dehydrogenase 1): IAGP PMID:23643325
- ZRSR2 (zinc finger CCCH-type, RNA binding motif and serine/arginine rich 2): IAGP PMID:28220884

Identifier: DOID:9003273
Synonyms: Chromosome 8 duplication; Trisomy 8
Parent terms: is a Trisomy
